GO term: regulation of calcineurin-NFAT signaling cascade
Species: Gallus gallus
Database: Gene Ontology annotations
Description: Any process that modulates the frequency, rate or extent of the calcineurin-NFAT signaling cascade.
Identifier: GO:0070884
Synonyms: regulation of calcineurin-NFAT signalling cascade
Parent terms: is a regulation of calcineurin-mediated signaling
Regulates: regulates calcineurin-NFAT signaling cascade
Child terms with annotated genes: negative regulation of calcineurin-NFAT signaling cascade (7); positive regulation of calcineurin-NFAT signaling cascade (6)
Aspect: biological process
Evidence codes: IBA biological aspect of ancestor; IEA electronic annotation

Genes annotated directly (1):
- EFHB (EF-hand domain family member B): involved in, IBA; IEA

Further genes annotated to more specific terms (13):
- ATP2B4 (ATPase plasma membrane Ca2+ transporting 4)
- C10orf71 (C10orf71 homolog)
- CHERP (calcium homeostasis endoplasmic reticulum protein)
- CHP1 (calcineurin like EF-hand protein 1)
- CIB1 (calcium and integrin binding family member 1)
- FHL2 (four and a half LIM domains 2)
- HOMER2 (homer scaffolding protein 2)
- IGF1 (insulin like growth factor 1)
- LMCD1 (LIM and cysteine rich domains 1)
- MYOZ1 (myozenin 1)
- MYOZ2 (myozenin 2)
- PTBP1 (polypyrimidine tract binding protein 1)
- RCAN1 (regulator of calcineurin 1)
